# EBNA1BP2

Organism: Homo sapiens
Source: Harmonizome dataset Pathway Commons Protein-Protein Interactions
Set type: interacting protein
Association: protein-protein associations from low-throughput or high-throughput protein-protein interaction data
Measurement: association by data aggregation

EBNA1 binding protein 2.  (NCBI Entrez Gene Database, 10969)

Genes (1326):
DIMT1, HLTF, DDX27, DHX36, BRD8, WDR62, DRG1, USP48, CCNT1, YTHDF2, DNAJC10, EIF3A, DHX30, CLTA, PDXK, LYPLA1, PUM1, TTK, RPS14, ACSM3, KRT5, CANX, SNRPG, AFG2B, VAMP8,
SNU13, CSNK1A1, CYCS, MCM4, RIF1, MPP2, DDX19B, HBZ, DHX16, SF3A3, CDC5L, ATAD3B, PRKRA, RFC5, DDX5, EEFSEC, SSR1, MYBBP1A, DIDO1, ORC2, HADHA, RPS24, GSPT1, MSH2, FGF3,
DDX6, CNOT1, PABPC3, SUGT1, PPP1CA, MYO18A, RPS19, GNAI3, SDHA, GSK3A, ETV6, HIRA, PAK4, EMD, VRK1, YTHDC2, TBL1XR1, PDCD11, CHTOP, MDN1, EXOSC6, TUFM, FASN, DDX39B, RBM39,
SLC25A5, DNAJA3, PELP1, VSIG8, TUBA1C, SDCBP, PRPH, KMT2D, CTSH, RPS9, SNRNP70, HNRNPR, STBD1, ATM, DNAJA1, YWHAB, MYL6, INTS12, ZNF346, SLC25A3, CCAR1, SEC23A, IGF2BP3, BZW2, LARS1,
PHF5A, DIAPH1, FKBP4, DOK1, VPS35, EXOC7, RPL27A, DNTTIP2, FLNB, RB1, CCT2, RPS6, STRAP, KRT77, VAPA, BUB3, VIM, MCM5, EPN1, TTC27, CCT7, CCNB1, SF3B3, PDIA3, PBRM1,
EXOSC10, AHSA1, PRDX2, NOLC1, FLG2, RCC2, TUBA4A, KRT6C, KIDINS220, LYAR, SMC2, NR2F2, EEF1G, MTA2, USP39, BYSL, EIF4A1, CKB, STIP1, CDC73, LDLRAP1, IST1, CPSF3, RPS11, RPS15A,
RAB10, ATP5F1A, BRIX1, SNUPN, PPIL1, NUP188, HSPA9, SRI, RUVBL2, NOP58, MYCBP2, PFKP, ESYT1, PHB2, KRT31, ATG16L1, GTPBP4, DDX3X, DNMT1, MOV10, S100A9, GCFC2, PTGES3, UBR5, VCP,
PSMD2, LDHA, PFN2, NACA, DYNC1H1, VPS33B, RBM17, EXOSC3, QKI, MARS1, UBA52, RPL10, SMARCD1, FBXW7, KYAT3, PLEC, EEF1A2, SNRPD1, RPLP2, WDR74, PFKM, HNRNPH1, ACTR3, SLIRP, TRA2A,
DDX39A, SF3A1, RPL18, PSMC6, CHD1L, AP2S1, DNAJC13, CIRBP, TMC1, ANK2, SPTAN1, PSMA1, PAXBP1, FBL, STAG1, KIF21A, PDCD10, NDUFS3, KRT6B, ARG1, UBC, AARS1, PRDX3, LRRC59, FAU,
RPL13, LGALS3BP, TBC1D15, DDX1, PDCD6, NFIC, NCAPD2, EEF2, MTHFD1, SHOC2, GSTK1, RPL7A, HNRNPF, SART1, AAMP, TRIP13, RBMXL2, GMPS, UBA5, COPS6, PRRC2C, U2SURP, HNRNPA0, SYNE2, GULP1,
ZYX, HNRNPK, MBD3, AURKA, PCBP2, INPPL1, CPSF1, TTC9C, KARS1, CARM1, ANXA1, KRT80, EIF2S3, FLNC, PPP1CC, KRT82, PSMC4, DNAJC7, BLVRB, HDAC11, MLF2, DNM1L, AP1B1, DNAJB11, LIN28A,
CPNE3, TAGLN2, TUBB, ACAT1, EPS8L2, RPS20, RBM45, HDAC1, ALDOA, EXOC3, ANLN, POLE, PRDX1, ACTN4, CLTCL1, MAGED2, DNAJB6, RUNX1, LMNB1, PHIP, LUC7L, PFN1, NUDC, NDUFA10, SRM,
PPP2R1B, RCN1, EIF4G2, RCOR2, RRP15, GNB1L, CCT5, TUBB6, LIMS1, ETF1, RBMX, JUP, STRBP, PTPN23, RANBP1, CBX3, PRDX4, RBM4, RPL28, CDK1, ANXA7, TIA1, KPNA2, DSG1, HIP1,
NBN, GNA14, PSMA4, PSMD12, CPSF7, UBL5, AFG2A, EIF3L, RPL23A, KRT9, XPO6, CDC23, DDX23, DHX9, SEC31A, AGPS, UNC45A, FUS, GATAD2B, NOP10, EDC4, MTREX, GOLGA7, SERPINH1, PAK1IP1,
TRAP1, HSPA4L, RARS1, RPL27, HNRNPCL1, GLRX3, POLRMT, EIF4E, SNRNP27, TP53, RBM22, PAICS, AHNAK, TUBG1, BAG2, VTA1, PSMB2, ACTR1A, PPT1, CCNA2, RPL38, RRP1, SEH1L, ESD, DOCK2,
XPO1, GTF3C1, PCBP1, RPL19, FIP1L1, FERMT3, GEMIN4, MBNL1, WDR18, H1-4, ARCN1, SYK, NR2F6, MORF4L2, IK, PABPC4, MAIP1, G3BP1, SMARCC2, STMN1, ZC3HAV1, MVP, THOC6, NSUN5, RPL3,
TNPO1, CSTF3, SSR4, PLK1, LRWD1, YWHAZ, NDUFS1, CPT1A, EIF3C, EIF3K, TOP2A, BAZ1A, TBC1D2B, SYNCRIP, NUP98, RAD50, SEC16A, AQR, BTAF1, RAE1, H3-4, S100A7, PRPF38B, IGF2BP1, POP1,
YBX2, COPG2, FLOT1, PURA, TOX4, TRIM28, SRSF3, HHIP, DAZAP1, RPA1, STAT5B, ARHGEF1, LMNA, RCBTB1, TOP1, HEATR1, HSP90AB1, DDX50, MORF4L1, RPN1, PRKDC, KHSRP, PABPC1, RPS16, NAP1L1,
NOP53, UBD, RPS3A, HNRNPA2B1, CORO1C, ARID1A, DMAP1, AGO2, RBBP5, HSPA7, NUP37, GABARAP, GTF3C3, MRPS7, LRRC15, DDOST, PYGL, MAPRE1, PPIA, RAB11FIP5, LAS1L, CDSN, HERC5, HADHB, NCAPH,
TNRC6B, PTPN11, H2BC12, SNRPD3, TSLIG3A, MRTO4, ADARB1, SNRPA, ANKRD17, ACO2, HDLBP, H1-10, SF3B5, SLC2A1, WBP2, EIF2S1, PDHA1, COPS5, NUCLEOLIN, TRUB1, KRT85, GART, PRPF6, ARAP1, SMARCAD1,
ATXN2L, ABCF1, DDX54, NCOR1, PAFAH1B3, EXOSC1, ROCK2, PRKAG1, PAIP2, IPO9, CTNNA1, SEPTIN9, SEC23B, MLKL, NELFB, PARP4, VARS1, CAPNS1, PPIH, WIZ, SNW1, SIRT7, TTF2, SMN2, HNRNPDL,
HMGB2, GAR1, PWP2, RPLP1, RAVER1, INTS15, ARF4, RAN, GPI, MIF, HSPA1L, STOML2, UCK2, ANKFY1, PFDN2, CHCHD3, FARSA, ATRX, YWHAE, YLPM1, ATAD2, OXSR1, SLC25A42, CPSF4, RPL18A,
RTCB, EPRS1, EXOC1, RPS26, POLR2A, HYOU1, ATP5F1B, BUB1, HBS1L, RALY, LONP1, TYMS, MED4, ATP2A3, H2AC4, SMC3, DNAJA2, VDAC2, NUP155, H1-2, DLST, PHB1, SSRP1, CNBP, NCAPG,
NAA38, INTS1, FSCN1, KRT35, DPF2, CUL1, HNRNPUL1, PABPN1, ILK, TCP1, RANBP6, AKR7A2, HDAC2, RBM12B-AS1, CCT8, PSIP1, SDHB, SERPINB3, SMARCA4, HP1BP3, CTCF, MRE11, UPF1, KIF4A, KIF27,
RPS17, KRT19, TRIM45, AURKB, ARPC3, TLN1, SHROOM3, MCF2L, HBG2, HNRNPH3, MATR3, PPP1CB, UBE2C, RPS25, TBL2, PNN, KDM1A, GANAB, RBM14, YY1, ARL2, SPTBN1, BABAM1, SNX3, RBM28,
RPS21, MCCC2, UBL4A, KRT33B, COPG1, TTBK2, COPA, PNP, RACGAP1, DDX46, PACS1, PSMC1, DOCK1, GPC6, CSTA, NQO1, RCOR1, PKP1, UBE2N, PIK3R4, NFKB1, RBM3, EHD1, PIK3R2, POLR1A,
YBX1, DDX47, ANP32B, FTO, RPL10A, TFG, KRT16, EEF1B2, NACC1, INTS13, DKC1, KRT3, METTL13, MACF1, GTF2I, CTTN, SRSF2, PSMD1, RPL21, POLR2E, RPS28, STOM, RPL24, LSM3, SRSF4,
SNRNP200, DCTN2, PSMD13, HK2, GABARAPL2, EIF2S2, PES1, KIF2A, EIF4G1, MRPL19, IMMT, HBE1, HNRNPH2, TARBP2, PAXIP1, RPS10, NUP93, RPL12, CUL3, FYTTD1, PDCD6IP, LRRC47, GRWD1, NIPSNAP1, HSPH1,
NAT10, THRAP3, SEPTIN7, H2BC13, RPS5, RFC4, ADNP, COPS3, KRT8, ENAH, FMR1, INTS14, UBE2Q1, RFC1, RPS7, RPS27, MEMO1, CDC16, AFDN, RPL29, THOC1, HNRNPM, HNRNPA3, FEN1, RO60,
NAP1L4, RPS18, PARVA, RPL26, ADAMTSL4, SNRPB, BLM, RBM34, HNRNPD, PPP6R3, NIPBL, SF3B1, UNC80, ARF5, NAA15, SRP19, ANAPC1, TSR2, FERMT1, RCN2, KPNB1, POGZ, BAZ1B, PRPF40A, PPP2R1A,
APBB1IP, NCBP1, DEPDC7, UBAP2L, HSPA12A, CCDC86, IGF2R, EIF3E, GTPBP1, ALB, NEK9, PI4KA, NTPCR, CAPG, BUB1B, EXOC4, DDX17, RPL30, GALK1, PML, NOM1, WRNIP1, BCL7C, GSTP1, CDK12,
G3BP2, WDR5, CAD, MCM2, CALR, RSL1D1, RPL7, SEC31B, EPPK1, SMARCA2, BCAS2, CDC27, CHMP2A, SUB1, UTP14A, POLD1, RBBP7, EFTUD2, EIF5B, GARS1, PWP1, LLPH, SARS1, THOC2, SIRT1,
MACROH2A1, XRCC5, CLP1, MYO15B, SMARCA5, CEBPZ, LRPPRC, KRT2, HIP1R, CDK3, RPL15, TMEM160, RPSA, INTS10, FXR2, TUBB1, CAND1, RPL4, RING1, IMPDH2, PKM, GATAD2A, SUPV3L1, EXOC5, DSP,
SNRPE, AAK1, EIF2B4, PSMC2, YAE1, RPL35A, CKAP4, PUM2, PSPC1, KRT6A, LANCL1, CHD7, MAP2K2, EIF3I, ABCE1, RPL5, RTRAF, BZW1, DECR1, PRDX6, ALDH18A1, YARS1, UTP4, MCM7, GM2A,
RIOK1, EPS15, KCTD17, HJURP, DDX18, CPSF6, GRB2, SRSF9, SSBP1, SAP18, TCERG1, EIF2AK2, ENO2, NONO, PARVB, POLR2B, HUWE1, XPO5, RPL34, LYPLA2, AGL, UTP18, PPP3CB, HBA2, LGALS1,
EIF6, SRRM2, SNRNP40, RRS1, ELAVL1, SRRM1, DYNC1LI2, CCDC124, EIF4A3, XRCC6, TAOK1, NXF1, GAPDH, HSPA8, VCL, SRPK1, CDKN2AIP, SRSF10, EHD4, QARS, PSMC5, TAF15, SND1, SAR1B, CHD4,
S100A8, EIF3G, EEF1A1, PDLIM7, KIF11, YBX3, CSE1L, SMARCE1, MAP2K7, H4C6, AKAP8, ILF3, PSME3, RPL17, CAPZB, NDUFA2, AP2A1, RPS6KA4, HDGF, SMCHD1, EED, AGO1, CBL, IGF2BP2, APRT,
EIF4H, TGM1, DDX41, ORC3, RAC2, STAU1, PCF11, FTSJ3, IARS1, SRP72, SUPT16H, TRIM21, VCAM1, WDR77, CTPS1, TTLL12, RPS3, KPNA1, DHX15, HELLS, TARS1, DDX42, ACTA2, RPL8, EPS15L1,
RPS27L, HNRNPAB, HSPA4, MDH2, SFPQ, PPA1, SF3B2, CDCA8, PCMT1, DYNC1LI1, CACYBP, HSPA5, C1QBP, EXOSC5, KRT10, SETX, RRP1B, CLIC1, GFAP, RPL10L, SUZ12, PKN2, COPB2, ACIN1, HSD17B10,
HTATSF1, RPS8, PSMD3, PCM1, CHLSN, RPL35, NSF, BOLA2, MTPN, KRT71, PUF60, SNRPC, CHD8, H3C2, GNL3, CDK9, RPLP0, KRT24, BCL2L2-PABPN1, NUDT1, OTUB1, LRRC40, SYMPK, AIFM1, ATG4B,
TMPO, RPL6, NCOR2, NUP210, ITSN2, LIN7A, ZFR, ACTR2, RPL14, KTI12, FUBP1, PGAM5, NSUN2, OLA1, DGAT2L7P, FANCI, RPL22, CCDC137, SNRPD2, OPTN, CKAP5, HSP90B1, ZNF638, CRKL, CPSF2,
RUVBL1, TSG101, ITGA5, FUBP3, PHGDH, LARP1, PIN1, MAP2K3, SRSF6, ATP5ME, CHMP4B, SMARCB1, RBM15, MAP1B, NBR1, U2AF1, YES1, PTBP1, RACK1, DAP3, ANKHD1, KRR1, PRMT5, RPL32, NR2C2,
CLTC, SRSF7, ACTC1, RAB35, NIPSNAP2, PYCR1, NOP2, NUP85, U2AF2, UBR4, TOMM34, SMARCC1, GTF3C4, COASY, PRMT1, PFKL, SNRPB2, SMC1A, PPP6R1, TUT4, ZNF326, RRP7A, MSH6, STAU2, CLPB,
IRGQ, RPS4X, DIAPH3, GTF2B, DLX4, KRT76, DOK7, NELFCD, CAPRIN1, EXOSC2, PLOD1, SRP9, RBM4B, SCYL2, PSMB1, SCAP, RCC1, ATAD3A, SART3, DARS1, IKZF1, TWF1, DHX8, RANBP2, PRPF3,
NDC80, HNRNPU, TAF12, TPR, CAPN1, ENO1, RAP1B, CHERP, TUBB3, DBN1, ALDH3A2, MAP4, PARP1, RPL37A, NPM1, SYNE1, ZNF622, SSB, KEAP1, CCT3, EEF1D, KRT14, ILF2, TOLLIP, MRPL43,
RRP12, HNRNPA1, RPL36, KIF2C, CHEK1, SMC4, LUC7L2, RPL13A, UPF2, H2BC21, IPO7, PRPF8, RFC2, RAD18, AZGP1, TUBB4B, NAPA, ALYREF, CD2AP, PRPF19, EIF3D, APOE, RPTN, MAPK1, ACTB,
ZMYM1, ERLIN1, NUP153, XRN2, P4HB, WAPL, SF3B4, HSPA1B, RANGAP1, HMGA1, EWSR1, TUBGCP2, RPL11, POLDIP3, SRSF5, STON2, TEX10, AK2, SRSF11, CFL1, HSP90AA2P, IPO5, GP1BB, PPAN, CALU,
PSMD11, INTS3, RBBP4, AP2M1, ETV5, NEDD4, RPL31, SQSTM1, EIF3H, DDX19A, CHD3, SERBP1, TSR1, TUBGCP3, UCHL5, FLNA, ATR, DICER1, CAPZA1, RNF2, API5, PPID, RAC1, MRPS23, ACTBL2,
DUT, DCTN1, RPS13, GCN1, C8orf33, PSMD9, NUP88, COPB1, GEMIN2, IFRD1, TAF9, SRSF1, PSMA7, NOP56, MAD1L1, XAB2, VASP, IGHG1, AIMP2, RPS6KB2, WDR33, KRT13, FARSB, UTP6, PSMC3,
RFC3, CCT4, KRT75, GSDME, DDX20, CTSA, ZMYM2, PRP4K, PICALM, TRIP12, ARFGEF2, PMVK, SEC24C, POLR1C, NUDT21, ARHGEF2, GUCY2F, AP3B1, KRT78, ATP6V1G2, SON, CCT6A, FHOD1, TGM3, BMS1,
NUP133, IQGAP1, HNRNPC, CTSD, DDX21, SRP54, DSG4, AKAP8L, HSPD1, VDAC1, HSP90AA1, PDIA6, SRP14, RAD21, NUF2, GTF3C2, BDH1, SCRIB, HACD3, ERLIN2, PLOD3, RAP2B, HSPB1, ACP1, TIAL1,
HNRNPL, SRP68, TUBA3E, ATG2B, ATG7, DDX24, UBE2M, TARDBP, PEBP1, UBE2NL, FXR1, HSPE1, RPL23, PKP3, CSNK2B, NOC3L, RPS2, RBM10, SF1, KRT1, RPS23, PRKCI, HSD17B12, SNRPF, MACROD1,
OBI1, DNM2, HBG1, MYH9, KHDRBS1, BCLAF1, MLH1, ATP5F1C, PLRG1, EXOC2, KIFBP, ACTL6A, C18orf32, ABCF3, CSK, SRPK3, NUP214, WDR36, ATG3, TXN, HSPA6, NIBAN2, TFAM, TFIP11, DNAJB2,
PAK1

Link: http://www.ncbi.nlm.nih.gov/gene/10969
